# BL1854 (RBM14)

Organism: Homo sapiens
Source: Harmonizome dataset NURSA Protein Complexes
Set type: protein complex
Association: protein-protein complex associations by identification of protein in complex recovered using IP-MS
Measurement: protein complex by immuno-precipitation followed by mass spectrometry

Genes (208):
RBMX, TRIM28, PYCR1, HSP90B1, KHDRBS1, HNRNPC, EEF1A1, HNRNPA1, XPO1, WDR5, GAPDH, CPSF6, TRIM33, MATR3, ANLN, EEF1D, HRNR, NUMA1, TOP2B, ALDOA, PCBP2, NDRG1, HNRNPD, IQGAP1, DHX9,
ANXA2, EIF4A2, CAPZB, DNAH9, SEPTIN2, RPLP0, TUBA1B, RPL7, RIF1, SRRT, RPS3, RBM15, GCN1, EXOSC6, SCAF8, EEF1G, CCT6A, DSG1, RBBP4, PYCR2, PDCD10, ASL, FEN1, PRDX6, NUP155,
DDX50, CSTA, PRPF6, LDHB, CAPZA1, RACGAP1, EIF4A3, TKT, HNRNPH3, PABPC1, SMARCA4, PRPF8, PRPF19, CKAP5, HNRNPU, PRPF40A, OCRL, HNRNPA3, RPS27A, HNRNPK, RPL10A, DDX17, CHD4, ARID2, ACTL6A,
KIF23, ARHGEF2, RBM39, HNRNPM, HSPA1B, ILF2, LSG1, HSPA1L, EIF4A1, RFC2, LMNA, RPL7A, WTAP, HSPA8, IGF2BP3, ACTR1A, LDHA, DDX5, RUVBL2, HSP90AA1, ACTR1B, GTF2I, DCTN5, TARDBP, DCTN4,
CDSN, RBM25, DDX21, JUP, NUDT21, CLASP1, RPS2, H1-1, TUBB, RPL19, HSPA5, DDX39A, PBRM1, GATAD2B, ELAVL1, EIF2S1, HNRNPA2B1, HNRNPL, SMC3, HNRNPR, VIM, TPR, DDX3Y, SNRPA1, SLTM,
SMC1A, HNRNPH2, ZNF326, SYNCRIP, TRIP13, CCAR2, SNRNP200, PRDX2, HSPB1, ILF3, PTBP1, NUP153, HDAC1, RPS4Y1, ACTR10, HNRNPUL2, SMARCA5, DCTN1, HSP90AB1, DCTN3, RCN1, ERICH1, EPRS1, ANXA1, RPS4X,
MAGED2, CNOT1, ACTB, RBM14, SEPTIN9, DCTN2, SMARCC2, PARP1, GEMIN5, YLPM1, SAFB, MAD1L1, TOP2A, MTA2, SMARCB1, EEF1A2, MYH9, DCD, CLASP2, DSP, HSPA9, RFC4, CRNKL1, MKI67, RBMXL1,
RALY, RPL8, XRCC6, RPS7, TCOF1, ACTC1, DDX20, EFTUD2, HSPA6, YBX1, DHX15, RFC1, TUBA3E, SMN1, PUF60, ADAR, HNRNPDL, DIDO1, PCBP1, SF3A1, PDXDC1, MTREX, CFAP20, TPI1, HNRNPAB,
DCTN6, HNRNPF, ZNF638, PRDX1, GPI, SF3B1, PGK1, YBX3
